Transcription factor: FOXO3 (forkhead box O3)
Species: Homo sapiens
Database: ChEA3 tissue library, prostate
Content: genes co-expressed with the factor in samples of this tissue

Co-expressed genes (300):
KIDINS220, AFF4, KIAA0232, CPEB4, SYNRG, BMPR2, TBC1D9, ARRDC3, TP53INP1, CLCN3, ATOSA, RABGAP1, PBRM1, STEAP2, ARFGEF3, EPM2AIP1, TTC3P1, WDFY3, ADARB1, FAM13B, DENND4C, AFF1, BDP1, TULP4, ZNF654,
ZNF84, WDR7, SLC30A4, ZBTB43, FARP2, NFAT5, ZFP28, MAML3, ZNF606, CCDC186, SASH1, ATP7A, LATS1, USP9Y, DUSP16, KMT2C, FAM193A, APPL2, PLCB4, SECISBP2L, WNK3, MYO6, ZKSCAN1, NCOA1, SH3RF1,
NCOA2, CCNI, MYH10, DENND11, JMY, RYBP, SON, KIAA1958, SCAF8, TSPYL4, BRD2, SESN1, NRG3, ZNF91, ZNF217, FNIP1, STX17, CYFIP2, PHKB, LRBA, CBFA2T2, ARMCX3, MAP1B, PJA2, ZNF236,
CLN8, RAPGEF2, PLA2G12A, USP54, OCLN, SNX25, AMOT, ZBTB21, PRKAR2B, SPG11, RLIM, SETD7, SETD5, KIF3A, APH1B, PPP3CA, ALDH6A1, MAFB, RP11-32B5.1, PCDHGB1, LONP2, CHD6, OGA, MOB1B, APPBP2,
ACOX1, ZNF772, PCMTD1, SHROOM2, NCOR1, ATP9A, MTND4P20, CDC42SE2, XIAP, MECP2, LMTK2, ERN1, TRPS1, TLE3, EP300, PDE10A, C9orf72, LRIG1, NPTXR, ZNF264, UFL1, PPM1L, ZNF652, ARFGEF1, ATG2B,
MAGI1, YPEL1, DOP1B, DAAM1, CYP2C9, KRABD2, IGF2R, RTL5, ZNF776, DDX6, MAP7, NAALADL2, HTT, KDM5B, PCLO, USF3, ATP11B, KAT6A, SIN3A, RAB30, REST, RMND5A, HIPK2, LUZP2, WNK1,
CDC42BPA, FHIP1A, NEO1, TNKS, MBOAT2, SERINC5, AC136352.3, TNRC6B, SDAD1P1, MED23, XRN1, TARS3, KIF3B, SLC9A7, TTC3, NEK1, THRB, ZNF528, ZBTB34, TPPP, HDHD2, MAP3K13, TOM1L2, ATRX, CMTM4,
PIK3C2A, PHF12, PLEKHM3, ZNF518B, KIF1A, TSPYL1, ARHGAP35, TNRC6C, COBL, LRRFIP2, GTPBP1, CHD3, TMEM144, PRRC2B, MYRIP, OTUD7B, SESN3, PCDHGB4, SCARB2, PHF20, RELCH, TERF2IP, MTCL2, ZNF462, ATP8B1,
MAP2, RALGPS1, SNTB2, ZNF134, ABAT, ZNF275, GARRE1, PTPN13, KLF9, CTNND1, GCNT1P1, ARB2A, VPS53, USP47, RBL2, CIPC, ACADSB, BICRAL, MTMR9, SERINC1, ZNF189, MTMR3, RANBP10, TBX3, NSD1,
ZNF780B, ARHGEF9, SLC22A23, GRB10, IRGQ, PANK3, KDM4C, CYP2C19, GOLGB1, ZNF844, DCAF16, MINDY2, RP11-497H16.5, FAM111A, NEXMIF, ZNF737, DOP1A, SHROOM3, MRTFB, CRYBG3, AL354822.1, FOXA1, ZNF160, KDM3B, CDH1,
KDM6A, UBN2, GTF3C1, ZNF736, ARHGAP32, GASK1B, STAT3, TC2N, TSC1, PPM1K, AP1G1, MIMS2, CBX4, ZNF592, PELI2, FZD3, ARID5B, KLHL24, EXPH5, ZDHHC14, MIA3, PTK2B, ZNF610, DIP2C, GUCY1A1,
CDK19, PRKD1, SIK2, ITPRID2, MAST4, TET2, SHOC2, SLX4IP, RNF103, MARF1, C1orf116, BCOR, ZNF782, ARHGEF12, PTPRS, CREBRF, SVIP, JAK2, SHTN1, FYCO1, MFSD6, CLEC16A, BIRC6, RBM47, TP53TG3B
